Transcription factor: RFX5 (regulatory factor X5)
Species: Homo sapiens
Database: ChEA3 tissue library, lung
Content: genes co-expressed with the factor in samples of this tissue

Co-expressed genes (300):
SETDB1, ENSA, ILF2, PIP5K1A, TDRKH, ZNF687, DENND4B, PI4KB, RPS27, VPS72, BP-2171C21.6, SLC39A1, VPS45, APH1A, PSMD4, TARS2, CERS2, PSMB4, BRMS1L, RNF31, SRP54, MRPL9, PCDHB17P, PPIL2, EDC3,
ARNT, OAT, BMF, FADD, ANP32E, BAZ1A, QARS, SNX6, SF3B4, NOP9, GOLPH3L, RCC2, FBXO34, USP19, CGN, GOLPH3, HAUS4, LYSMD1, BCL9, DDX23, LRP5, TRMT2A, SUPT16H, HOXC10, APEH,
CRTC2, SNRNP200, ADAR, HECTD1, TELO2, SMARCD2, AKAP1, CHD4, MCL1, GATAD2B, GLUD1, EEF1G, MOV10, PPFIA1, PRMT5, CDC42SE1, TBCD, HIRA, ZNF740, POLD1, HNRNPC, EXOC7, CYP1A1, BUB1B, EWSR1,
KRT78, CMTR1, ANP32A, PATZ1, PSPC1, RNF40, HNRNPM, PRORP, MCIDAS, PTBP1, VPS52, AGPS, KHNYN, FOXA1, POLR2B, PIAS3, DHX15, CTNNA1, TUFT1, S100A13, PCDH20, THRAP3, UBTF, CCAR2, TRAF7,
RPRD1B, HDGF, SAPCD2, VARS1, LDAH, HDAC1, MBIP, PICK1, KHDRBS1, HNRNPK, XRCC6, ACIN1, GSC, JTB, EML4, ERH, TRIM26, CCT3, DCAF1, GANAB, PI4K2B, NSUN2, SRSF9, RUMY4, DUS1L,
DIAPH1, DHX16, DCAF7, DHX40, PRKD1, ANAPC2, RBM12, CDC45, EEF1A1, CHD8, LMNB1, MCM5, CDX2, EDC4, SMARCD1, PCDHB6, CTTN, EEF1A2, PYGO2, PRRC2A, SF1, RPRD2, MTA1, TRABD, HNRNPU,
ADAM15, ULK3, LFNG, RNF44, WDR82, ARHGEF19, SRSF1, PAQR4, RHOT2, BP-2171C21.5, PRPF6, PAK6, VEZF1, RAB19, SOCS4, CHMP7, PCDHB3, UBQLN4, TRPM2, PCDHA11, MAML1, MTA2, NUP188, INTS14, RAVER1,
DROSHA, MOGS, NUP210, HNRNPL, ZNF205, AC018641.7, HNRNPA0, SAFB, CDK2, FTSJ3, SART1, CLK2, LSM14B, KDM4A, CACNA1H, SLC37A4, AKT1, DIDO1, TOP3B, NCAPD3, EIF3D, EPN3, MFSD6L, SYNCRIP, OGFR,
SBF1, ZDHHC20, CPSF1, SF3A1, ZBTB33, MARK2, NCAPD2, POGZ, TARS1, NBPF15, NEMP1, RPL7A, AP2B1, RNF123, DCAF12, EML3, OGDH, WDR6, LMBRD2, TARDBP, GGA3, IPO4, CDC23, E4F1, EIF4B,
BPIFA2, MCM3, PARP10, TMEM94, SZRD1, GALNT7, MAN1B1, AP1G2, TFCP2, MCM2, PHF5A, MDC1, MSH2, FANCG, CANT1, TRAPPC11, ZBTB42, CPSF7, HNRNPUL2-BSCL2, INCENP, BLTP2, CH507-9B2.1, LRRC40, EHBP1L1, XRCC5,
KIFC1, RTL6, SMG5, EIF4H, HNRNPF, RPL4, LTBP3, SKIC2, GLE1, ZSWIM5, USP5, C2CD5, CDC50A, TBC1D14, CDH24, YTHDF1, TRAF4, SPAG5, CERS6, BCR, HGS, NELFB, GRIN1, SREBF1, CAPRIN1,
FAF2, ERCC3, CEP131, CUEDC1, PITPNM1, SREBF2, TET3, NUP85, VPS51, LRRC45, CDC42BPG, NCAPH, CCDC71, RAD54L, PLXNB2, HCFC1, PPP5C, AC243687.1, FBXW11, RPL37, INTS3, KDM2A, RPL11, ESRRA, CNNM4
